Organism: Mus musculus
Source: Gene Ontology annotations
Aspect: biological process
Evidence codes: IEA electronic annotation; IMP mutant phenotype; ISO sequence orthology

Genes annotated directly (6):
- Adgrd1 (adhesion G protein-coupled receptor D1): involved in, IMP PMID:39884271; IEA; ISO
- Cav3 (caveolin 3): involved in, IEA; ISO
- Dmd (dystrophin, muscular dystrophy): involved in, IMP PMID:19198614
- Gnas (GNAS complex locus): involved in, ISO
- Grcc10 (gene rich cluster, C10 gene): involved in, IEA; ISO
- Slc8a3 (solute carrier family 8 (sodium/calcium exchanger), member 3): involved in, IMP PMID:14722618

Further genes annotated to more specific terms (15):
Gstm7 Kcnj2 Gsto1 Scn4a Dmpk Strit1 Kbtbd13 Myh7 Prkd1 Atp2a1 Nr4a1 Rem1 Mylk2 Actn3 Casq1

GO term: regulation of skeletal muscle contraction
Any process that modulates the frequency, rate or extent of skeletal muscle contraction.
Identifier: GO:0014819
Parent terms: is a regulation of striated muscle contraction
Regulates: regulates skeletal muscle contraction
Child terms with annotated genes: regulation of skeletal muscle contraction by calcium ion signaling (7); regulation of twitch skeletal muscle contraction (5); regulation of skeletal muscle contraction by neural stimulation via neuromuscular junction (2); regulation of skeletal muscle contraction via regulation of action potential (1); regulation of skeletal muscle contraction by chemo-mechanical energy conversion (3); regulation of skeletal muscle contraction by action potential (1)
